Disease: chronic atrial and intestinal dysrhythmia
Species: Mus musculus
Database: Alliance of Genome Resources disease annotations
Description: A syndrome characterized by a unique combination of cardiac arrhythmias and intestinal pseudo-obstruction. It has material basis in the mutated SGOL1 protein. Distinctive clinical features include atrial dysrhythmias, sick sinus syndrome (SSS) and valve anomalies and chronic intestinal pseudo-obstruction (CIPO).
Identifier: DOID:0060339
Synonyms: CAID; CAID syndrome
Parent terms: is a intestinal pseudo-obstruction; is a heart disease; is a syndrome; is a Cardiac Arrhythmias
Evidence codes: IEA electronic annotation

Associated genes (1):
- Sgo1 (shugoshin 1): implicated via orthology, IEA based on SGO1 (Hsa)
